GO term: olfactory learning
Species: Macaca mulatta
Database: Gene Ontology annotations
Description: Any process in an organism in which a relatively long-lasting adaptive behavioral change occurs in response to (repeated) exposure to an olfactory cue.
Identifier: GO:0008355
Parent terms: is a associative learning; is a olfactory behavior
Aspect: biological process
Evidence codes: IEA electronic annotation

Genes annotated directly (1):
- ADCY3 (adenylate cyclase 3): involved in, IEA
